# TG(20:3n6/20:0/20:5(5Z,8Z,11Z,14Z,17Z))

Organism: Homo sapiens
Source: Harmonizome dataset HMDB Metabolites of Enzymes
Set type: metabolite
Association: protein-metabolite associations by manual literature curation
Measurement: association by literature curation

Genes (34):
- CD36 (CD36 molecule (CD36 blood group))
- CES1 (carboxylesterase 1)
- CPT2 (carnitine palmitoyltransferase 2)
- P4HB (prolyl 4-hydroxylase subunit beta)
- MGLL (monoglyceride lipase)
- PNPLA3 (patatin like domain 3, 1-acylglycerol-3-phosphate O-acyltransferase)
- CPT1B (carnitine palmitoyltransferase 1B)
- MOGAT1 (monoacylglycerol O-acyltransferase 1)
- LIPF (lipase F, gastric type)
- PLB1 (phospholipase B1)
- PNPLA4 (patatin like domain 4, phospholipase and triacylglycerol lipase)
- LIPA (lipase A, lysosomal acid type)
- APOA5 (apolipoprotein A5)
- MOGAT3 (monoacylglycerol O-acyltransferase 3)
- APOC3 (apolipoprotein C3)
- CEL (carboxyl ester lipase)
- SLC27A1 (solute carrier family 27 member 1)
- LIPE (lipase E, hormone sensitive type)
- APOE (apolipoprotein E)
- APOA4 (apolipoprotein A4)
- MOGAT2 (monoacylglycerol O-acyltransferase 2)
- APOA1 (apolipoprotein A1)
- PNLIPRP2 (pancreatic lipase related protein 2 (gene/pseudogene))
- DGAT1 (diacylglycerol O-acyltransferase 1)
- CPT1A (carnitine palmitoyltransferase 1A)
- MTTP (microsomal triglyceride transfer protein)
- LPL (lipoprotein lipase)
- PNLIPRP1 (pancreatic lipase related protein 1)
- PNLIP (pancreatic lipase)
- LIPC (lipase C, hepatic type)
- LIPG (lipase G, endothelial type)
- APOB (apolipoprotein B)
- CETP (cholesteryl ester transfer protein)
- DGAT2 (diacylglycerol O-acyltransferase 2)

Link: http://www.hmdb.ca/metabolites/HMDB53709
